Organism: Mus musculus
Source: singleCellBase
Tissue: Retina

Markers, PMID 31399471 (3):
- Atcay (ATCAY kinesin light chain interacting caytaxin)
- Fos (Fos proto-oncogene, AP-1 transcription factor subunit)
- Sox2 (SRY (sex determining region Y)-box 2)

Cell type: Progenitor cells, Retina
Subtypes: Retinal progenitor cells
Papers: Single-cell transcriptional logic of cell-fate specification and axon guidance in early born retinal neurons
